HOXD11 (homeobox D11)
Homo sapiens, ChEA3 tissue library, breast

Content: genes co-expressed with the factor in samples of this tissue

Co-expressed genes (300):
POU4F1, RP11-480G7.2, MTCO1P55, RP5-1065J22.4, RP11-434D2.9, HOXD13, RP11-777B9.1, GPR151, CFAP276, IRS4, ITGB1BP2, DRC9, ZNF79, TMOD4, CRYGD, RP6-24A23.6, RP11-751K21.1, MPI, MTATP6P15, CTB-180A7.8, FOXG1, ZIC5, LIN28B, FAM217A, RIBC1,
CCDC181, NDUFS7, HEY1, KLB, EN2, CICP16, RPL15P4, MSH4, RP1-169K13.3, RP11-203L2.3, CCDC17, OR4A14P, SLC25A36P1, IGF2BP1, HOXB9, OR4G4P, ZNF555, OR2P1P, PEAK3, LY6L, NYX, AC093166.2, PURA, C10orf62, RP11-345P4.11,
AC068831.12, RP5-998G20.1, IMP3P1, POM121L10P, DUSP8P2, CTD-2555K7.3, OR7A18P, RP11-548K12.7, NUS1P3, FGFR3P1, U51561.1, IZUMO1R, CICP7, GAPDHP45, AC114814.2, MTND2P17, RPSAP34, MRPS21P2, SHC1P1, RP11-20P5.2, DPEP3, ACNATP, DMRTB1, ACTL7B, NPAP1P6,
KRT8P19, DMC1, SPMAP1, RP4-562J12.1, TMEM17, RP1-313L4.4, OR51S1, IFNA10, SLIT2, RPSAP66, BRAT1, R3HDM4, IL17B, AC138035.3, CLRN2, GLUD1P3, GNAT1, MARK2P17, OR10H1, KRT74, GYG1P1, SLC4A9, AC002523.1, RP1-159M24.1, DMRTA2,
UGT2A2, FGF6, ECM1P2, KRABD2, BMS1P8, IFNLR1, C6orf52, HOXB6, WDR38, OR4A4P, ADAMTSL1, SNX32, AC097523.1, OR4B1, TMEM255A, UBBP3, OR2L1P, DRD3, PHOX2B, CH507-236L23.5, CICP19, CAPZA3, LINC02693, TAS1R2, LNP1,
RP11-963H1.1, RPL34P29, DAGLB, TAAR2, RP11-420L9.2, AC062016.2, PHKA1P1, AC006130.4, RNF32, SLC10A5, BEND4, FOXL2, RP11-351O2.2, RP11-570J4.2, RRP7A, GGTA2P, POU5F1P6, RP5-1099C19.2, SERPINA2, RP11-548K12.6, LA16C-60H5.7, TRNAU1AP, RUFY3, AC104131.1, CST13P,
KDELR3, DFFB, LGI3, FATE1, ATP4A, BTBD18, AC111200.7, LHFPL1, KRTAP4-5, BCAR1P2, GLTPD2, RP11-703I16.2, CCDC138, SLFNL1, RP11-810H18.1, TMEM229A, KRT27, OR6J1, IGHVII-78-1, RP11-959I15.1, SPATA31F2P, RP11-344N17.6, GAPDHP23, EIF5P2, RP13-672B3.5,
CAND2, TAS2R3, TLE4, AC006014.8, RP11-29B11.5, ATOH7, LEAP2, RP11-6B19.3, AC006022.4, POM121L4P, OR1A1, ALG1L15P, TMEM235, KRTAP5-5, RADX, SAXO1, NTSR2, AF238378.7, PLPP4, TNRC18P2, KRTAP10-3, CBFA2T2, RP11-417B4.3, MPC1L, AC004980.7,
PRR13P3, HMGB3P7, RP11-424C20.2, RP11-116B19.2, CIBAR1P1, ASIC2, CCN6, HOXB5, SLAMF1, AC010240.3, CFAP141, HOXB8, GPR83, AC013399.3, SERPINH1P1, HIGD1AP14, EMC3-AS1, LENEP, IGLVI-38, MAGEA10, RP11-395C3.1, REG1B, LCN9, TRIM41, SNX18P9,
CDNF, CALCB, FKBP11, AC104308.2, MAP3K12, KRT8P29, CTD-2124B8.2, OGFOD1P1, ZAN, POLG2, KIR2DL2, IL40, HOXC4, AQP2, CTC-295J13.3, MAG, OR2T27, ZSCAN20, LRRC7, SALL4P6, RPL18AP16, AL365181.1, UBL5P4, MTCO1P52, RP11-457I16.4,
KRTAP4-1, PRSS12, TMEM97P1, RP11-492D6.3, DNAJB1P1, ZCCHC18, ATRIP, OR4A42P, ACP4, VRTN, AC005722.4, RBM8B, RPSAP15, RP11-1360M22.2, GGCX, NR1H3, NDUFB9P1, SFPQP1, TRIM24, MRGPRX3, R3HDML, IL3, LRCH2, GRAMD4P6, ZC3H10,
CTDP1, TEX55, DLX2, ADAD1, DIPK1A, RPEP3, ZNF326, ZCCHC12, DUSP8P1, SFXN2, GPR179, SMLR1, GAPDHP21, PGA5, BPIFB4, DENND1C, RP11-681L4.2, SMAD4, BCRP2, RP11-345F18.1, ZNF689, GLT6D1, SPRYD4, RP11-356C4.6, GLUD1P2
